Organism: Arabidopsis thaliana
Source: Gene Ontology annotations
Aspect: molecular function
Evidence codes: IDA direct assay

Genes annotated directly (1):
- SVP (K-box region and MADS-box transcription factor family protein): enables, IDA PMID:17322399

GO term: mRNA regulatory element binding translation repressor activity
Antagonizes the ribosome-mediated translation of mRNA into a polypeptide via direct binding (through a selective and non-covalent interaction) to nucleic acid.
Identifier: GO:0000900
Synonyms: translation repressor activity, mRNA regulatory element binding
Parent terms: is a translation repressor activity
